congenital heart defects, dysmorphic facial features, and intellectual developmental disorder
Xenopus tropicalis, Alliance of Genome Resources disease annotations

A syndrome characterized by congenital heart defects, dysmorphic facial features, and impaired intellectual developmental that has material basis in heterozygous mutation in the CDK13 gene on chromosome 7p14.1.

Identifier: DOID:0112247
Synonyms: CDK13-Related CHDFIDD; CDK13-RELATED CONDITION; CDK13-Related Disorder; CHDFIDD
Parent terms: is a autosomal dominant disease; is a intellectual disability; is a congenital heart disease; is a syndrome; is a Facies; is a Developmental Disabilities; is a Craniofacial Abnormalities
Evidence codes: IEA electronic annotation

Associated genes (1):
- cdk13 (cyclin-dependent kinase 13): implicated via orthology, IEA based on CDK13 (Hsa), Cdk13 (Mmu)
